Organism: Homo sapiens
Source: Enrichr library Enrichr Submissions TF-Gene Coocurrence
Set type: genes that most often occur with a transcription factor in gene lists submitted by users
Resource: http://amp.pharm.mssm.edu/Enrichr

Genes (299):
AARS1, ACLY, ACTB, AFF4, AHNAK, AKAP12, AKAP13, ALDOA, APC, ARID1A, ARID1B, ASAP1, ASPH, ATP2A2, ATP6V1A, ATRX, ATXN1, AURKB, BCL2, BCL6, BHLHE40, BPTF, BRCA1, BRD2, CBX5,
CCNA2, CCND1, CCND2, CD44, CDC5L, CDK1, CDK6, CDKN1A, CEBPB, CELSR1, CHD3, CHD4, CHD6, CHD7, CHD9, CHEK2, CISD2, CITED2, CKAP5, CLTC, CNOT1, CREB1, CREBBP, CSNK1A1, CSTF3,
CTCF, CTDSP2, CTNNB1, CUL1, CUL3, DDIT4, DDR2, DDX17, DDX21, DDX3X, DEK, DHX15, DHX8, DIDO1, DLG1, DNMT1, DNPEP, DPYSL2, DST, DYNC1H1, DYRK1A, EEF2, EFNA2, EGFR, EGR1,
EIF3A, EIF3B, EIF4G3, ELAVL1, EP300, EPRS1, ERBIN, ETS1, EZH2, FANCA, FASN, FEN1, FIP1L1, FLNB, FOS, FOXO3, FYN, GDF15, GNAS, GPI, GSE1, GSK3B, GTF2I, GTPBP4, H2AX,
HCFC1, HDAC1, HDAC4, HHAT, HIF1A, HNRNPA2B1, HNRNPC, HNRNPD, HNRNPK, HNRNPL, HNRNPM, HNRNPU, HOOK1, HOOK2, HSP90AA1, HSP90AB1, HSPA4, HSPA5, HSPA8, HSPA9, HSPB1, HSPD1, HSPH1, HUWE1, IGF1R,
ILF2, ILF3, IRS2, ITM2C, JARID2, JUN, JUNB, JUND, KAT6A, KDM1A, KHDRBS1, KHSRP, KIF1B, KLF6, KPNA2, KPNB1, LARP1, LASP1, LDLR, LMNA, LMNB1, LRIG1, MACF1, MAP4K4, MAPK1,
MAT2A, MATR3, MAX, MBNL1, MCM2, MCM3, MCM4, MCM6, MCM7, MDC1, MDM2, MED1, MEF2C, MEF2D, MELTF, MLF2, MRPS12, MRPS7, MRTFA, MSH2, MSH6, MYC, MYCBP2, MYH9, NCOA2,
NCOA3, NCOR1, NCOR2, NDRG1, NF1, NFAT5, NFE2L2, NFIA, NFIC, NFKB1, NIPBL, NPM1, NR3C1, NUCLEOLIN, NUP153, NUP98, PAFAH1B1, PARP1, PCDHB16, PCNA, PDPK1, PDS5B, PIGU, PIK3R1, PITRM1,
PKM, PKN1, PLEC, PLK1, PML, POLR1B, POLR1G, POLR2A, POLR2D, PPM1D, PRG2, PRKCA, PRKCE, PRKCSH, PRKDC, PRMT5, PRNP, PRPF19, PSMA7, PTEN, PTK2, PTPN1, PUM1, PUM2, PXDN,
RB1, RBBP6, RBM14, RBM39, RERE, RHOB, RPA1, RTN4, RUNX1, RUVBL1, SF1, SF3B1, SF3B3, SFPQ, SIN3A, SIRT1, SMAD2, SMAD3, SMARCA2, SMARCA4, SMARCA5, SMARCC1, SMARCC2, SMC3, SNTB2,
SON, SOS1, SOX4, SP1, SQSTM1, SRCAP, SRRM1, SRRM2, SRSF1, STAT1, STAT3, STMN1, TBL1XR1, TCF3, TCF4, TCF7L2, TERF2IP, TFRC, THBS1, TMPO, TOP1, TOP2A, TP53, TRAF3, TRIM28,
TRIO, TRIP12, TRRAP, TSC22D1, TUBB, UBC, UBE2I, UBR5, UBTF, USP7, VCP, VEGFA, VIM, WNK1, XPO1, XRCC5, XRCC6, YWHAZ, YY1, ZBTB7A, ZFHX3, ZMIZ1, ZMYND8, ZNF148

Gene set: TERF2
